# epithelium regeneration (GO:1990399)

Organism: Danio rerio
Source: FishEnrichr library GO Biological Process 2018
Set type: genes annotated to a Gene Ontology biological process

Genes (15):
- wnt4 (wingless-type MMTV integration site family, member 4)
- dkk1a (dickkopf WNT signaling pathway inhibitor 1a)
- hbegfa (heparin binding EGF like growth factor a)
- apobec2b (apolipoprotein B mRNA editing enzyme catalytic subunit 2b)
- insm1a (INSM transcriptional repressor 1a)
- dkk1b (dickkopf WNT signaling pathway inhibitor 1b)
- fzd2 (frizzled class receptor 2)
- wnt2ba (wingless-type MMTV integration site family, member 2Ba)
- ascl1a (achaete-scute family bHLH transcription factor 1a)
- apobec2a (apolipoprotein B mRNA editing enzyme catalytic subunit 2a)
- mdka (midkine a)
- wnt8b (wingless-type MMTV integration site family, member 8b)
- six3b (SIX homeobox 3b)
- cdh2 (cadherin 2, type 1, N-cadherin (neuronal))
- tgif1 (TGFB-induced factor homeobox 1)
